1-phosphatidylinositol-4-phosphate 5-kinase activity
Arabidopsis thaliana, Gene Ontology annotations

Catalysis of the reaction: a 1-phosphatidyl-1D-myo-inositol 4-phosphate + ATP = a 1-phosphatidyl-1D-myo-inositol 4,5-bisphosphate + ADP + H+.

Identifier: GO:0016308
Synonyms: PIP5K
Parent terms: is a phosphatidylinositol kinase activity
Aspect: molecular function
Evidence codes: IBA biological aspect of ancestor; IDA direct assay; IEA electronic annotation; ISS sequence or structural similarity

Genes annotated directly (7):
- PIP5K6 (Phosphatidylinositol-4-phosphate 5-kinase family protein): enables, IDA PMID:21189293; IEA; IBA
- PIP5K5 (phosphatidylinositol- 4-phosphate 5-kinase 5): enables, IDA PMID:19060112; IEA; IBA
- PIP5K3 (1-phosphatidylinositol-4-phosphate 5-kinase 3): enables, IDA PMID:18178770; IEA; ISS; IBA
- PIPK10 (phosphatidylinositol phosphate kinase 10): enables, IDA PMID:15949803; IEA; IBA
- PIP5K2 (phosphatidylinositol-4-phosphate 5-kinase 2): enables, IDA PMID:19903693; IEA; IBA
- PIP5K4 (phosphatidyl inositol monophosphate 5 kinase 4): enables, IDA PMID:17883374; IEA; IBA
- PIP5K1 (phosphatidylinositol-4-phosphate 5-kinase 1): enables, IDA PMID:15949803; IEA; IBA

Genes annotated directly: enables, IEA; IBA (4):
AT1G10900, AT1G60890, PIP5K9, PIPK11
